# TCF12 (transcription factor 12)

Organism: Homo sapiens
Source: TFLink, small-scale evidence

Targets (2):
- FZR1 (fizzy and cell division cycle 20 related 1): chromatin immunoprecipitation assay, inferred by curator [GTRD, ReMap, TRRUST]; PMID 22130667, 29087512, 29126285, 27924024
- CDH1 (cadherin 1): chromatin immunoprecipitation assay, inferred by curator [GTRD, ReMap, TRRUST]; PMID 22130667, 29087512, 29126285, 27924024
